microRNA set: Bone and Bones
Species: Homo sapiens
Database: miEAA, miRWalk Organs mature

microRNAs (50):
hsa-miR-21-5p hsa-miR-181b-5p hsa-miR-135b-5p hsa-miR-148a-3p hsa-miR-34a-5p hsa-miR-302a-3p hsa-miR-141-3p hsa-miR-34b-3p hsa-miR-214-3p hsa-miR-637 hsa-miR-199a-5p hsa-miR-125a-5p hsa-miR-346 hsa-miR-32-5p hsa-miR-206 hsa-miR-19b-3p hsa-miR-489-3p hsa-miR-133a-3p hsa-miR-100-5p hsa-miR-24-3p hsa-miR-16-5p hsa-miR-25-3p hsa-miR-17-5p hsa-miR-130a-3p hsa-miR-378a-3p
hsa-miR-145-5p hsa-miR-181a-5p hsa-miR-125b-5p hsa-miR-335-5p hsa-miR-146a-5p hsa-miR-92a-3p hsa-miR-27a-3p hsa-miR-142-3p hsa-miR-30c-5p hsa-miR-20a-5p hsa-miR-30a-5p hsa-miR-155-5p hsa-miR-9-5p hsa-miR-320a-3p hsa-miR-520h hsa-miR-93-5p hsa-miR-106b-5p hsa-miR-19a-3p hsa-miR-140-5p hsa-miR-34c-5p hsa-miR-200a-3p hsa-miR-126-3p hsa-miR-196a-5p hsa-miR-26a-5p hsa-miR-449a
